Organism: Homo sapiens
Source: Orphanet rare diseases and associated genes

Associated genes (1):
- SPG38: disease-causing germline mutation(s)

Disease: Autosomal dominant spastic paraplegia type 38
A complex hereditary spastic paraplegia characterized by mild to severe lower limb spasticity, hyperreflexia, extensor plantar responses, impaired vibration sensation, pes cavus, and significant wasting and weakness of the small hand muscles. Temporal lobe epilepsy and cognitive dysfunction have been also reported.
Identifier: ORPHA:171617
Parent terms: is a Autosomal dominant complex spastic paraplegia
